# glossopharyngeal nerve development

Organism: Mus musculus
Source: Gene Ontology annotations
Aspect: biological process
Evidence codes: IMP mutant phenotype

Various sensory and motor branches of the glossopharyngeal nerve supply nerve connections to the pharynx and back of the tongue. The branchial motor component contains motor fibers that innervate muscles that elevate the pharynx and larynx, and the tympanic branch supplies parasympathetic fibers to the otic ganglion.

Genes annotated directly (1):
- Nav2 (neuron navigator 2): acts upstream of or within, IMP (results in development of glossopharyngeal nerve) PMID:20184720

Further genes annotated to more specific terms (4):
- Hoxa3 (homeobox A3)
- Hoxb3 (homeobox B3)
- Hoxd3 (homeobox D3)
- Plxna4 (plexin A4)

Identifier: GO:0021563
Synonyms: cranial nerve 9 development; cranial nerve IX development
Parent terms: is a cranial nerve development
Child terms with annotated genes: glossopharyngeal nerve morphogenesis (4)
